EMX2 (empty spiracles homeobox 2)
Homo sapiens, ChEA3, Enrichr query co-occurrence library

Content: the 300 genes that most often appear with the factor in gene lists submitted for enrichment analysis

Co-occurring genes (299):
EMX2OS, SOX9, ID4, LHX2, PAX6, MEIS2, IGFBP5, DLEC1, NR2F2, LPAR1, NR2F1, PXDN, NTRK2, TINAGL1, CXCL14, MRTFA, SOX2, OSER1, GJA1, ZIC1, EGR1, PRRX1, TGFB2, PLPP3, CXCL10,
ZBTB16, NRN1, FST, MSX1, NR4A2, ZFHX4, EBF1, GFRA1, SOX11, CCN1, VCAN, CCN2, SFRP2, FOS, PDGFRA, SERPINB8, LRIG1, SLIT2, TXNIP, ADM, FOXC1, SFRP1, WNT5A, TIMP3, FOXG1,
NPRL3, EFEMP1, BHLHE40, MAFB, MLF2, EN1, CXCL12, SOX6, ID3, DCN, FGFR1, FABP7, CNTN1, CCDC80, DLX1, MEIS1, SLC1A3, ADAMTS1, POU3F3, CCND2, SLIT1, LOXL2, LRP4, GAS1, IGFBP3,
CYP1B1, PTP4A3, DDIT4, ALDH1A1, DDR2, VCAM1, PTN, PCDHB16, AURKB, PRDM16, NPTX2, NFIA, IGF2, LEF1, EGR2, OTX1, APCDD1, THBS1, NFIB, PAMR1, CADM1, POLR2D, IGFBP2, FGFR3, MN1,
FOSB, NR2E1, DPYSL2, CDH11, FLRT2, HOOK2, EGR3, ANGPTL4, TWIST1, EDNRB, CACNA1A, CDH2, MECOM, GATA3, HOOK1, KLF4, SULF1, LPL, HTRA1, S1PR1, CHRDL1, DSP, COLEC12, CHD6, PITX2,
DLK1, CLU, OSR2, SOX5, ADAM12, CPE, INHBB, BDNF, SALL1, CEBPD, DDIT4L, NELL2, FGFR2, BMP7, SIX1, GATA6, CDO1, PLPPR3, TFAP2A, NCOA3, TBX15, OGN, CADPS2, FZD9, EBF3,
ZIC2, PTGS2, DCLK1, ENPP2, POU3F2, PTPRZ1, EGLN3, COL5A1, DHRS3, CDH6, RUNX1, TFAP2B, TGFBR3, TCF7L2, TNC, ID2, PPP1R3C, DLX2, EFNB2, TMEM100, ETV1, RORB, CXCR4, BMP2, SATB2,
ZEB2, GEM, CYP26B1, CAMK2N1, IRX3, ALDH1A2, SGK1, IGFBP6, PCOLCE2, WIF1, FOXQ1, FAM107A, GATD3, TOX3, DDAH1, DLX5, SPON1, HAPLN1, ID1, SDC4, RFX4, DUSP6, TEAD1, COL4A1, IGF1,
EYA1, MYL9, NPTX1, CA2, SPOCK1, TAC1, DACH1, ADAMTS5, MAMDC2, NCAM1, GREM1, PCDH8, FSTL1, CLDN10, GPNMB, PDGFC, MATN2, TAGLN, DIO2, SOX21, VGLL3, ZBTB20, STMN2, PENK, NR4A3,
PPARG, ZFHX3, HEY2, ATF3, CXXC1, COL1A1, DKK1, FRZB, ABCA1, SEMA3C, CRYM, AKR1B1, JUN, NRP1, TMEM47, GAS7, TGFBI, FOXD1, COL2A1, CDH19, FMO4, CDKN1C, CRYAB, BCL11A, PXMP2,
EDN1, EBF2, NDNF, ATP1A2, GPM6A, DUSP4, COL12A1, INHBA, GLIS3, CRABP2, DKK2, FBLN2, THBS2, COL11A1, PDK4, H19, COL4A2, TBX2, BCL11B, PROX1, FADS1, BCL6, ALDH1A3, NPPC, SPARCL1,
RORA, FEZF2, PCDH7, MAF, ASCL1, CCL2, SMOC2, SERPINE2, GLI3, DUSP12, FBN2, WLS, FOSL2, NFIX, VIM, MGST1, NCALD, LOX, HEY1, SHOX2, GATA2, PRSS23, CCND1, PLOD2
